Organism: Candida albicans SC5314
Source: Gene Ontology annotations
Aspect: cellular component
Evidence codes: IBA biological aspect of ancestor; IDA direct assay; IEA electronic annotation

Genes annotated directly (6):
- RTS1: part of, IEA
- PPH21: part of, IDA PMID:26991697
- CDC55: part of, IBA
- RRD1 (peptidylprolyl isomerase): part of, IBA
- CAALFM_C303830WA (peptidylprolyl isomerase): part of, IBA
- TPD3: part of, IDA PMID:26991697; IBA

GO term: protein phosphatase type 2A complex
A protein complex that has protein serine/threonine phosphatase activity that is polycation-stimulated (PCS), being directly stimulated by protamine, polylysine, or histone H1; it constitutes a subclass of several enzymes activated by different histones and polylysine, and consists of catalytic, scaffolding, and regulatory subunits. The catalytic and scaffolding subunits form the core enzyme, and the holoenzyme also includes the regulatory subunit.
Identifier: GO:0000159
Synonyms: PP2A complex
Parent terms: is a protein serine/threonine phosphatase complex
